U4 snRNA 3'-end processing (GO:0034475)
Homo sapiens, miEAA, GO Annotations indirect mature

microRNAs (154):
hsa-miR-10b-5p, hsa-miR-6827-3p, hsa-miR-30a-3p, hsa-miR-372-5p, hsa-miR-4779, hsa-miR-612, hsa-miR-4738-3p, hsa-miR-6799-5p, hsa-miR-542-3p, hsa-miR-3929, hsa-miR-6516-5p, hsa-miR-4695-3p, hsa-miR-6776-5p, hsa-miR-6860, hsa-miR-6771-3p, hsa-miR-4786-5p, hsa-miR-302f, hsa-miR-4701-3p, hsa-miR-5586-3p, hsa-miR-1207-5p, hsa-miR-1273h-5p, hsa-miR-550a-5p, hsa-miR-6787-3p, hsa-miR-374c-3p, hsa-miR-1271-3p,
hsa-miR-3163, hsa-miR-891a-3p, hsa-miR-519e-5p, hsa-miR-4480, hsa-miR-6511a-5p, hsa-miR-548c-3p, hsa-miR-10a-5p, hsa-miR-616-5p, hsa-miR-484, hsa-miR-1271-5p, hsa-miR-508-5p, hsa-miR-766-3p, hsa-miR-4433a-3p, hsa-miR-4725-5p, hsa-miR-3689b-3p, hsa-miR-5189-5p, hsa-miR-6884-5p, hsa-miR-939-3p, hsa-miR-24-3p, hsa-miR-6736-5p, hsa-miR-7-5p, hsa-miR-1-3p, hsa-miR-4745-5p, hsa-miR-6720-5p, hsa-miR-340-3p,
hsa-miR-5693, hsa-miR-96-5p, hsa-miR-769-5p, hsa-miR-4728-5p, hsa-miR-3611, hsa-miR-182-5p, hsa-miR-6780a-5p, hsa-miR-4684-5p, hsa-miR-5690, hsa-miR-149-3p, hsa-miR-485-5p, hsa-miR-5699-3p, hsa-miR-6779-5p, hsa-miR-6512-3p, hsa-miR-3187-5p, hsa-miR-3689a-3p, hsa-miR-5692a, hsa-miR-1238-5p, hsa-miR-1257, hsa-miR-136-5p, hsa-miR-4312, hsa-miR-6767-3p, hsa-miR-4674, hsa-miR-4320, hsa-miR-541-5p,
hsa-miR-3675-3p, hsa-miR-383-3p, hsa-miR-652-5p, hsa-miR-6771-5p, hsa-miR-3689c, hsa-miR-6499-3p, hsa-miR-942-3p, hsa-miR-1910-3p, hsa-miR-31-5p, hsa-miR-1827, hsa-miR-6514-3p, hsa-miR-889-3p, hsa-miR-4266, hsa-miR-887-5p, hsa-miR-30c-1-3p, hsa-miR-6849-3p, hsa-miR-371b-5p, hsa-miR-4437, hsa-miR-373-5p, hsa-miR-759, hsa-miR-4768-3p, hsa-miR-206, hsa-miR-6128, hsa-miR-4421, hsa-miR-613,
hsa-miR-4537, hsa-miR-6746-5p, hsa-miR-7160-5p, hsa-miR-219b-3p, hsa-miR-550a-3-5p, hsa-miR-214-5p, hsa-miR-4758-5p, hsa-miR-4284, hsa-miR-6077, hsa-miR-382-5p, hsa-miR-30c-2-3p, hsa-miR-378g, hsa-miR-661, hsa-miR-1262, hsa-miR-4645-3p, hsa-miR-3174, hsa-miR-3188, hsa-miR-1285-3p, hsa-miR-155-5p, hsa-miR-4649-3p, hsa-miR-455-3p, hsa-miR-4717-3p, hsa-miR-1276, hsa-miR-4797-5p, hsa-miR-4481,
hsa-miR-665, hsa-miR-7705, hsa-miR-30b-3p, hsa-miR-3190-3p, hsa-miR-6811-3p, hsa-miR-4736, hsa-miR-564, hsa-miR-339-5p, hsa-miR-371a-5p, hsa-miR-92a-3p, hsa-miR-4478, hsa-miR-6883-5p, hsa-miR-548as-3p, hsa-miR-7151-3p, hsa-miR-515-5p, hsa-miR-6823-5p, hsa-miR-7106-5p, hsa-miR-599, hsa-miR-6742-3p, hsa-miR-6785-5p, hsa-miR-129-5p, hsa-miR-196a-3p, hsa-miR-890, hsa-miR-7150, hsa-miR-7977,
hsa-miR-4252, hsa-miR-4763-3p, hsa-miR-194-3p, hsa-miR-6788-5p
